core TFIIH complex portion of holo TFIIH complex
Canis lupus familiaris, Gene Ontology annotations

The core TFIIH complex when it is part of the general transcription factor TFIIH.

Identifier: GO:0000438
Synonyms: SSL2-core TFIIH complex portion of holo TFIIH complex
Parent terms: is a transcription factor TFIIH core complex; part of transcription factor TFIIH holo complex
Aspect: cellular component
Evidence codes: IBA biological aspect of ancestor; IEA electronic annotation

Genes annotated directly (3):
- GTF2H3 (general transcription factor IIH subunit 3): part of, IEA
- LOC478089 (general transcription factor IIH subunit 2): part of, IBA
- GTF2H4 (general transcription factor IIH subunit 4): part of, IEA
